Organism: Sus scrofa
Source: Gene Ontology annotations
Aspect: cellular component
Evidence codes: IEA electronic annotation

Genes annotated directly: located in, IEA (4):
- ADGRV1 (adhesion G protein-coupled receptor V1)
- RIPOR2 (RHO family interacting cell polarization regulator 2)
- MYO1C (myosin IC)
- USH2A (usherin)

GO term: stereocilium membrane
The portion of the plasma membrane surrounding a stereocilium.
Identifier: GO:0060171
Parent terms: is a neuron projection membrane; part of stereocilium
